# oxidative demethylation

Organism: Canis lupus familiaris
Source: Gene Ontology annotations
Aspect: biological process
Evidence codes: IBA biological aspect of ancestor; IEA electronic annotation

The process of removing one or more methyl groups from a molecule, involving the oxidation (i.e. electron loss) of one or more atoms in the substrate.

Genes annotated directly (3):
- A0A8I3PP56: involved in, IEA
- CYP1A2 (cytochrome P450 family 1 subfamily A member 2): involved in, IEA
- CYP2D6: involved in, IEA

Genes annotated directly: involved in, IBA; IEA (4):
- CYP3A12 (cytochrome P-450 3A12)
- LOC119876349 (cytochrome P450 3A12-like)
- LOC119875773 (cytochrome P450 3A12-like)
- LOC119868939 (cytochrome P450 3A12-like)

Further genes annotated to more specific terms (3):
JMJD6, ALKBH1, ALKBH7

Identifier: GO:0070989
Parent terms: is a demethylation
Child terms with annotated genes: oxidative RNA demethylation (3)
